Organism: Homo sapiens
Source: DISEASES (Jensen lab), knowledge channel; confidence from 1 to 5

Genes annotated directly: confidence 4, UniProtKB-KW (30):
ACSL4 ADA AK1 ALDOA AMMECR1 ATP11C BPGM CD59 CPOX EPB41 G6PD GCLC GPI GSR GSS HEATR3 HK1 KCNE5 KCNN4 LPIN2 PGK1 PIEZO1 RHAG RPL18 RPL35
RPS15A SLC19A1 SLC2A1 TPI1 VPS4A

Genes annotated directly: confidence 5, MedlinePlus | confidence 4, UniProtKB-KW (53):
RPL5, CDAN1, KLF1, RPL27, FANCG, GATA1, RAD51C, SEC23B, RPS28, RAD51, BRIP1, UBE2T, FANCI, RACGAP1, FANCB, FANCA, HBA2, EPB42, MAD2L2, PKLR, RPS27, FANCF, RPS19, RPS24, RPS10,
HBA1, FANCE, PALB2, FANCC, XRCC2, TSR2, RPL15, RPL26, SPTB, FANCD2, KIF23, ERCC4, RPL11, FANCL, BRCA2, CDIN1, RPS17, SLC4A1, RPL35A, SLX4, BRCA1, HBB, RPS7, SPTA1, RPS29,
ANK1, RPS26, RFWD3

Genes annotated directly: confidence 5, MedlinePlus (12):
ABCB7, ALAS2, AMN, ATRX, CUBN, FAAP100, FANCM, RPL31, RPL36, RPS15, RPS27A, TRNT1

Term: ICD10:D64
